positive regulation of D-glucose import across plasma membrane
Macaca mulatta, Gene Ontology annotations

Any process that activates or increases the frequency, rate or extent of the import of the hexose monosaccharide glucose into a cell.

Identifier: GO:0046326
Synonyms: positive regulation of glucose import; positive regulation of glucose uptake; up regulation of glucose import; up-regulation of glucose import; upregulation of glucose import
Parent terms: is a positive regulation of D-glucose transmembrane transport; is a regulation of D-glucose import across plasma membrane
Regulates: positively regulates D-glucose import across plasma membrane
Aspect: biological process
Evidence codes: IBA biological aspect of ancestor; IEA electronic annotation; ISS sequence or structural similarity

Genes annotated directly (2):
- C1QTNF12 (C1q and TNF related 12): involved in, IBA
- ADIPOQ (adiponectin, C1Q and collagen domain containing): involved in, ISS

Genes annotated directly: involved in, IEA (22):
- PTPN11 (protein tyrosine phosphatase non-receptor type 11)
- IGF1 (insulin like growth factor 1)
- OPN3 (opsin 3)
- AKT2 (AKT serine/threonine kinase 2)
- IRS2 (insulin receptor substrate 2)
- INSR (insulin receptor)
- ITLN1 (intelectin 1)
- CLTCL1 (clathrin heavy chain like 1)
- NFE2L2 (NFE2 like bZIP transcription factor 2)
- RHOQ (ras homolog family member Q)
- APPL1 (adaptor protein, phosphotyrosine interacting with PH domain and leucine zipper 1)
- IRS1 (insulin receptor substrate 1)
- INS (insulin)
- FGF21 (fibroblast growth factor 21)
- POU4F2 (POU class 4 homeobox 2)
- OCLN (occludin)
- PRKCI (protein kinase C iota)
- FGF19 (fibroblast growth factor 19)
- CAPN10 (calpain 10)
- AKT1 (AKT serine/threonine kinase 1)
- PTH (parathyroid hormone)
- OSBPL8 (oxysterol binding protein like 8)
